tRNA methylthiolation
Pseudomonas aeruginosa PAO1, Gene Ontology annotations

The addition of a methylthioether group (-SCH3) to a nucleotide in a tRNA molecule.

Identifier: GO:0035600
Parent terms: is a tRNA modification
Aspect: biological process
Evidence codes: IBA biological aspect of ancestor

Genes annotated directly (1):
- PA3980 ((dimethylallyl)adenosine tRNA methylthiotransferase): involved in, IBA
